# amyloid precursor protein catabolic process

Organism: Mus musculus
Source: Gene Ontology annotations
Aspect: biological process
Evidence codes: IEA electronic annotation; IGI genetic interaction; IMP mutant phenotype; ISO sequence orthology; ISS sequence or structural similarity

The chemical reactions and pathways resulting in the breakdown of amyloid precursor protein (APP), the precursor of amyloid-beta, a glycoprotein associated with Alzheimer's disease.

Genes annotated directly (11):
- Ncstn (nicastrin): involved in, IEA; ISS; ISO
- Adam9 (ADAM metallopeptidase domain 9): involved in, ISO
- Bace1 (beta-site APP cleaving enzyme 1): involved in, IGI with UniProtKB:Q9BZC7 (occurs in neuron) PMID:20704561
- Adam19 (ADAM metallopeptidase domain 19): involved in, ISO
- Aph1c (aph1 homolog C, gamma secretase subunit): involved in, ISO
- Cln3 (CLN3 lysosomal/endosomal transmembrane protein, battenin): involved in, ISS; IEA; ISO
- Psen1 (presenilin 1): acts upstream of or within, IMP (has input App) PMID:10206645; IMP (occurs in cerebral cortex; has input App) PMID:11567612; IMP PMID:15452145 | involved in, IEA; ISO
- Aph1a (aph1 homolog A, gamma secretase subunit): involved in, IEA; ISS; ISO
- Aph1b (aph1 homolog B, gamma secretase subunit): involved in, ISS; ISO
- Dhcr24 (24-dehydrocholesterol reductase): acts upstream of or within, IMP (occurs in brain) PMID:16407971
- Psenen (presenilin enhancer gamma secretase subunit): involved in, IEA; ISS; ISO

Genes annotated directly: involved in, IEA; ISO (4):
- Abcg1 (ATP binding cassette subfamily G member 1)
- Adam10 (a disintegrin and metallopeptidase domain 10)
- Adam17 (a disintegrin and metallopeptidase domain 17)
- Psen2 (presenilin 2)

Complexes and other annotated entities (3):
- Gamma-secretase complex, Aph1a-Psen2 variant: involved in, ISS
- Gamma-secretase complex, Aph1b-Psen1 variant: involved in, ISS
- Gamma-secretase complex, Aph1b-Psen2 variant: involved in, ISS

Further genes annotated to more specific terms (3):
- Abca7 (ATP-binding cassette, sub-family A member 7)
- Apoa1 (apolipoprotein A-I)
- Sorl1 (sortilin-related receptor, LDLR class A repeats-containing)

Identifier: GO:0042987
Synonyms: amyloid precursor protein breakdown; amyloid precursor protein catabolism; amyloid precursor protein degradation; APP catabolic process; APP catabolism
Parent terms: is a amyloid precursor protein metabolic process
Child terms with annotated genes: amyloid-beta formation (12)
